Organism: Homo sapiens
Source: Enrichr library MAGMA Drugs and Diseases
Set type: genes mapped to variants associated with a trait
Resource: https://github.com/nybell/drugsets/tree/main/DATA/GENESETS

Genes (9):
CHRM3 CHRM2 EHMT2 CYP2D6 CYP1A2 CHRM4 CHRM1 DRD1 CYP3A4

Gene set: Dicycloverine
